Organism: Homo sapiens
Source: Harmonizome dataset HMDB Metabolites of Enzymes
Set type: metabolite
Association: protein-metabolite associations by manual literature curation
Measurement: association by literature curation

Genes (34):
APOA1, APOA4, APOA5, APOB, APOC3, APOE, CD36, CEL, CES1, CETP, CPT1A, CPT1B, CPT2, DGAT1, DGAT2, LIPA, LIPC, LIPE, LIPF, LIPG, LPL, MGLL, MOGAT1, MOGAT2, MOGAT3,
MTTP, P4HB, PLB1, PNLIP, PNLIPRP1, PNLIPRP2, PNPLA3, PNPLA4, SLC27A1

Gene set: TG(18:2(9Z,12Z)/20:5(5Z,8Z,11Z,14Z,17Z)/22:5(7Z,10Z,13Z,16Z,19Z))
Link: http://www.hmdb.ca/metabolites/HMDB52798
